# SMN1

Organism: Homo sapiens
Source: miEAA, TransmiR Transcription factors precursor

microRNAs (1):
hsa-mir-4485
